Gene set: immunodeficiency
Species: Homo sapiens
Database: Harmonizome dataset GeneRIF Biological Term Annotations
Set type: biological term
Association: gene-biological term associations from literature-supported statements describing functions of genes
Measurement: association by literature curation

Genes (171):
ABCB1, ABCE1, ADA, AGO2, AP3B1, APOA1, APOBEC3F, APOBEC3G, APOE, ARHGAP4, ATM, ATR, BST2, CARD11, CASP8, CAV1, CBFB, CCL19, CCL21, CCL5, CCNT1, CCR2, CCR5, CD14, CD163,
CD209, CD27, CD3D, CD4, CD40LG, CD46, CD63, CDK9, CFAP91, CIITA, CORO1A, CTLA4, CTSC, CUL4A, CX3CL1, CXCL10, CXCL12, CXCL16, CXCR4, CYP2B6, DCAF1, DCLRE1C, DDB1, DDX3X, DNMT3B,
DOCK8, DPP4, ENG, FAS, FASLG, FCGR2A, FCGR3A, FCGR3B, FCGRT, FKBP4, FKBP5, FLT1, FOXN1, FOXO3, GLS, GNAI1, GZMB, HDAC1, HEXIM1, HMOX1, ICOS, IFNG, IFNL3, IGF1, IKBKB,
IKBKG, IL10, IL15, IL2, IL21, IL21R, IL2RA, IL2RG, IL4, IL5, IL7, IRAK4, IRF8, ITK, JAK3, KARS1, KIR3DL1, KLRG1, LIG4, LRBA, M6PR, MAF, MALT1, MBL2, MICA,
MS4A1, NBN, NFAT5, NFKB1, NGF, NHEJ1, NLRP12, NOX1, NOX5, ORAI1, PDCD1, PGM3, PIK3CD, PIK3CG, PLAU, PLAUR, POU2AF1, PPIA, PPP1R13L, PPP2CB, PPP2R1A, PRKAR1A, PRKCB, PRKDC, PSIP1,
PTN, RAC2, RAG1, RAG2, RFPL3, RFXANK, RMRP, SAMHD1, SESN2, SNF8, SP110, SRSF5, SRSF6, STAT1, STIM1, STK4, TCF7L2, TGFB1, TLR2, TLR4, TLR9, TNF, TNFRSF13B, TNFRSF13C, TNFRSF1B,
TNFRSF8, TNFSF12, TNFSF13B, TP53, TRAC, TRAF3, TRIM5, TSG101, TTC7A, UGT1A1, UPF1, VAMP7, VAV1, VDR, VPS45, WAS, XIAP, XPO1, YY1, ZAP70, ZBTB24
